Compound: PD012839
Species: Homo sapiens
Database: Probes & Drugs

Targets (4):
- ORAI1 (ORAI calcium release-activated calcium modulator 1): cellular pActivity 6.31
- STIM1 (stromal interaction molecule 1): cellular pActivity 6.31
- TRPC1 (transient receptor potential cation channel subfamily C member 1): cellular pActivity 6.52
- TRPC3 (transient receptor potential cation channel subfamily C member 3): cellular pActivity 4.73
